Organism: Homo sapiens
Source: Enrichr library Rummagene transcription factors
Set type: gene sets mined from supplementary tables of open-access papers
Resource: https://rummagene.com/

Genes (33):
ACP5, APEX1, BCL2, BEST1, CADM1, CDH1, CDK2, CDKN1A, CDKN2A, CLCN7, DCT, GPNMB, GPR143, GZMB, GZMH, HIF1A, HPS4, KIT, LYST, MET, NGFR, OSTM1, PMEL, PRKCB, SERPINE1,
SLC24A5, SLC45A2, SNAI2, TBX2, TPH1, TRPM1, TYR, TYRP1

Gene set: PMC9172632-pnas.2107006119.sd01.xlsx-Gene Sets For zscores-MITF Targets Cheli Et Al 2009 Human MITF
Study: PMC9172632
